gastric body carcinoma
Rattus norvegicus, Alliance of Genome Resources disease annotations

Identifier: DOID:6705
Synonyms: cancer of body of stomach; carcinoma of body of stomach
Parent terms: is a stomach carcinoma
Evidence codes: IEA electronic annotation

Associated genes (1):
- Dnmt3b (DNA methyltransferase 3 beta): marker via orthology, IEA based on DNMT3B (Hsa)
